Transcription factor: ZNF207 (zinc finger protein 207)
Species: Homo sapiens
Database: ChEA3 tissue library, innate immunity
Content: genes co-expressed with the factor in samples of this tissue

Co-expressed genes (300):
ATL2, FUBP1, ZNF721, ASH1L, SCAF8, PCF11, SBNO1, ZBTB11, ATF1, SON, BCLAF1, MED1, CCAR1, PRP4K, CPSF6, SLMAP, KHDC4, TXLNG, STAG1, U2SURP, INTS2, DCAF1, BPTF, EP300, THOC2,
PAPOLA, KLHL15, TPTE2, ZNF92, LIN52, NFAT5, UBR5, KANSL1, HAUS6, NAA16, ZBTB2, UPF2, BDP1, TET3, ZNF551, LATS1, TADA1, SDE2, GLYR1, ERCC6L2, BEND4, GBF1, RBM26, MYSM1, SMC4,
TAF2, UBAP2, NPM1, ZNF451, PHIP, SCML2, NUP50, PRPF40A, RRP15, PPP6R3, PIWIL2, SRSF10, CDK13, THUMPD1, DDX10, AQR, SMG1, PHF8, PDP2, POGZ, INTS7, ZC3H11A, LNP1, PUM1, CCNT1,
TRAPPC8, UTP20, CYP2U1, SBDSP1, ALG11, PRRC2C, CKAP2, BEND3P3, LARP4, ZC3H15, ATF7IP, KLHL24, DDX5, LRPPRC, DIAPH3, HSP90AB1, PPM1D, MYBL1, CEBPZ, NHLRC2, SMARCAD1, HCFC1, POLR2A, ATAD5, RBMX,
UBR1, RP11-462D18.2, DLX2, TARS1, BBS10, GOLGA6A, MEX3C, DNAJA1, SF3B1, ZNF486, YME1L1, NAA15, CSPP1, RUNDC1, TCERG1, CHD1, QSOX2, TOGARAM1, SMG1P5, QTRT2, VIRMA, RMND5A, KIF20B, ZNF621, PARD6G,
MAK16, SMN2, WASH5P, TRRAP, IQCB1, TASOR, LMTK2, AP1G1, MTF2, NOC3L, CEP76, VPS36, EIF5, DNA2, TNRC6A, ZRANB2, ARFGEF1, GATAD2B, KRR1, RAB3GAP2, PAX6, ILF3, RBM25, YOD1, NUP88,
DLG1, RBM39, CHD2, ZMYM5, MTREX, DHX15, GPATCH8, ABCE1, INTS6, SAP130, SENP1, CCDC138, ASCC3, YTHDF3, POLR2B, DDX3X, ZNF644, MED14, OGFOD1, ANKRD17, SETD2, RBBP4, ZNF134, KDM2A, RBAK,
HELZ, ANKRD31, ARID1B, MED13L, CFAP20, SRP72, SOCS5, SYNRG, MBTD1, CEP162, TAF8, RP11-35N6.6, STIL, EIF2S3, SFPQ, RPIA, OTUD3, RSL1D1, SRSF1, MRPS31P2, TOPBP1, MED23, C5orf34, HNRNPC, PIP5K1A,
LTN1, DHX9, TRIM75, ECD, DRC3, NUFIP1, SLC26A7, PPP1R12A, ELOVL4, SLTM, GABPA, UTP23, MED13, NIPBL, ZFR, NPY1R, KANSL1L, FUT3, RP11-212D19.4, TRMT10A, RBM27, PHF20L1, ARID4B, ZNF195, CREBRF,
UCHL5, PAXBP1, PDPK2P, CBLL1, NUP155, CASP8AP2, BAZ1B, NUP160, XRCC5, CCDC66, SEC31A, RP11-766F14.2, KRTAP5-1, OOSP1, KDM5A, CWC22, TUT4, EIF3A, FOXJ1, EIF4G2, ZNF253, AFF4, ZGRF1, ZBTB35, LEMD3,
C1orf116, RPAP3, PTP4A2P1, RNMT, KMT2E, POLH, ATXN2, LRRC37B, CTR9, ZNF507, TLL1, POLG2, GPATCH11, PEX3, PPP4R3B, SUPT20H, PABPC4L, TRA2B, ASXL2, CEP57, BIRC6, RSPRY1, NUTM2F, RP11-104H15.12, DIDO1,
UHRF2, AKAP8, HEATR1, TRIP11, CDKL4, SIRT1, HRK, SENP6, PPAT, ZNF345, MLLT10, USP34, UBR2, FNDC7, TCP1, FBXW7, PDS5A, TRIM64EP, ZNF367, XPO1, LVRN, CREBBP, WNT11, HNRNPH1, NAALAD2
